Tamias obscurus: curated Gene Ontology annotations
Source: UniProt-GOA
Evidence codes: ISS sequence or structural similarity

mitochondrial inner membrane (cellular component, GO:0005743)
- MT-CYB (Cytochrome b): located in, ISS
